microRNA set: GO2000543 positive regulation of gastrulation
Species: Mus musculus
Database: miEAA, miRWalk GO mature

microRNAs (3):
mmu-miR-124-3p, mmu-miR-149-5p, mmu-miR-30e-5p
